Organism: Homo sapiens
Source: Enrichr library Elsevier Pathway Collection
Set type: genes taking part in a curated pathway
Resource: http://www.transgene.ru/disease-pathways/

Genes (20):
- BRAF (B-Raf proto-oncogene, serine/threonine kinase)
- CREB1 (cAMP responsive element binding protein 1)
- CXCL8 (C-X-C motif chemokine ligand 8)
- GNA15 (G protein subunit alpha 15)
- GNAQ (G protein subunit alpha q)
- GNAS (GNAS complex locus)
- IL10 (interleukin 10)
- ITPR1 (inositol 1,4,5-trisphosphate receptor type 1)
- MAP2K1 (mitogen-activated protein kinase kinase 1)
- MAP2K2 (mitogen-activated protein kinase kinase 2)
- MAPK1 (mitogen-activated protein kinase 1)
- MAPK3 (mitogen-activated protein kinase 3)
- MAPKAPK2 (MAPK activated protein kinase 2)
- P2RY11 (purinergic receptor P2Y11)
- P2RY13 (purinergic receptor P2Y13)
- P2RY14 (purinergic receptor P2Y14)
- PLCB1 (phospholipase C beta 1)
- RAP1A (RAP1A, member of RAS oncogene family)
- RASGRF1 (Ras protein specific guanine nucleotide releasing factor 1)
- RASGRP1 (RAS guanyl releasing protein 1)

Set: P2RY11/13/14 -> IL8/10 Production
